rRNA (guanine) methyltransferase activity
Aspergillus nidulans FGSC A4, Gene Ontology annotations

Catalysis of the reaction: S-adenosyl-L-methionine + rRNA = S-adenosyl-L-homocysteine + rRNA containing methylguanine.

Identifier: GO:0016435
Parent terms: is a rRNA methyltransferase activity
Child terms with annotated genes: rRNA (guanosine-2'-O-ribose)-methyltransferase activity (1)
Aspect: molecular function
Evidence codes: IBA biological aspect of ancestor; IEA electronic annotation

Genes annotated directly (4):
- ANIA_01957 (TrmH family RNA methyltransferase): enables, IBA
- ANIA_10721 (RNA methylation protein TRM112): contributes to, IEA
- ANIA_05789 (18S rRNA methyltransferase BUD23): enables, IBA; IEA
- spb1 (rRNA methyltransferase spb1): enables, IBA; IEA
